# gamma-delta T cell activation

Organism: Rattus norvegicus
Source: Gene Ontology annotations
Aspect: biological process
Evidence codes: ISO sequence orthology; ISS sequence or structural similarity

The change in morphology and behavior of a gamma-delta T cell resulting from exposure to a mitogen, cytokine, chemokine, cellular ligand, or an antigen for which it is specific.

Genes annotated directly (1):
- Cxadr (CXADR cell adhesion molecule): involved in, ISS; ISO

Genes annotated directly: involved in, ISO (4):
- Mill2 (MHC I like leukocyte 2)
- Jaml (junction adhesion molecule like)
- Mill1 (MHC I like leukocyte 1)
- Itk (IL2-inducible T-cell kinase)

Further genes annotated to more specific terms (8):
Sox13, Alkbh5, Klrc1, Gpr18, Scart1, Ccr9, Tcf7, Jag2

Identifier: GO:0046629
Synonyms: gamma-delta T lymphocyte activation; gamma-delta T-cell activation; gamma-delta T-lymphocyte activation
Parent terms: is a T cell activation
Child terms with annotated genes: gamma-delta T cell differentiation (7); gamma-delta T cell proliferation (1)
